# pyridoxal phosphatase activity

Organism: Gallus gallus
Source: Gene Ontology annotations
Aspect: molecular function
Evidence codes: IBA biological aspect of ancestor; IEA electronic annotation; ISS sequence or structural similarity

Catalysis of the reaction: pyridoxal 5'-phosphate + H2O = pyridoxal + phosphate.

Genes annotated directly (2):
- ALPL (alkaline phosphatase, biomineralization associated): enables, IEA; ISS
- PDXP (pyridoxal phosphatase): enables, IEA; IBA

Identifier: GO:0033883
Parent terms: is a phosphatase activity
